Organism: Homo sapiens
Source: Harmonizome dataset GDSC Cell Line Gene Expression Profiles
Set type: cell line
Association: gene-cell line associations by differential expression of gene across cell lines
Measurement: gene expression by microarray

High expression (240):
STMN4, CLASP2, H3-3B, DCTN4, MAPK8, LRBA, TMOD1, MAOA, PRSS12, CCNB1IP1, LRRTM2, HNRNPDL, STMN2, MGAT4C, MGC12488, NPY, ENPP2, SNAP91, LINC02249, RBMS3, PPEF1, BTBD7, BCLAF1, SV2C, SCHIP1,
RIMBP2, ANK2, CCNI, RTN1, ZNF510, CTNNA2, MMD, CRBN, CSNK1G3, GSK3A, HAND2, P2RX3, CEBPZ, TUBB3, CEP170, CACNA2D1, SETMAR, AGTPBP1, ZSCAN26, EXOSC9, MYCN, RAPGEF6, HSP90AB1, SUMO4, TOMM20,
SNRPN, MAB21L1, NSG2, TTC3, CALM1, PFDN4, HDGFL3, ISL1, TMEFF1, GDAP1, SNRNP35, SPAST, COX11, H4C3, GDAP1L1, ADGRB3, HBBP1, VIP, ASNSD1, ZNF536, FOXO3, SYT1, ZNF287, CDC5L, RET,
TENM4, HNRNPA0, HLF, DCTN6, HNRNPA1, ADCYAP1, ZNF471, NBEA, PRPF18, WDR82, ALK, ELAVL4, LARP7, CPAP, RAB11FIP2, CHODL, DNAJB5, NEFL, REV3L, LGI1, CSRNP3, RUFY3, MEG3, GRIA3, ERCC8,
CDKN1B, ZNF222, CCNT2, CHRNA5, DBH, SCN3B, MATR3, SPAG9, NPY2R, RPL6, ALG9, RAI2, SRSF3, DKK2, MAP3K13, VN1R1, HSD17B11, SMC3, HAND2-AS1, OR3A2, ZNF74, IK, GPRASP1, GNG3, HDAC2,
ZNF248, TWIST1, EIF1B, SULT4A1, CCDC88A, RFX7, SNAP25, TMEM35A, ATRNL1, ZNF711, BRIP1, PRPH, SCAPER, ZNF286A, SLC2A3P1, ZNF195, EML4, GPRASP3, CAMK4, SYNPO2, EPM2AIP1, PPM1D, RAC3, RAB3A, KCNK10,
ZFP37, GRIK2, COPS4, ZNF428, DCX, MAB21L2, SLC49A3, HIGD1B, LMO1, SLC4A8, PAPOLB, OPHN1, PIGA, CAMLG, KCNQ2, NCAN, PANK3, TBX3, SHC3, PPM1E, PCDHA9, YTHDC2, ZSCAN9, MLLT11, RANBP6,
TNR, MAD2L1, OSBPL8, FEV, GPR173, HSF2, CLK1, ATRX, MYCNOS, NAALAD2, FGF14, FER, PHOX2B, ZNF85, WDR33, LRRC49, CARF, FOXN3, ZDHHC17, CHN1, ZKSCAN8, INTS12, NEFM, BTG3, DPYSL2,
LRRN3, NIPSNAP3B, PHOX2A, ZNF112, CUX2, OGA, TPM3, KIF5C, SLC6A2, KIAA1661, ARHGDIG, HNRNPH3, CALY, CYP1A2, PLK4, RAMP2, ICA1, UBE3A, SUMO2, CBX1, GAP43, C7, CALM2, TXK, PGM5,
PKNOX1, CHRNA3, DUSP26, HMGB2, PGAP1, RIC3, RPL38, KLRG1, ZNF227, PCDHA2, INA, GNG4, CAV3, H1-3, DYNC1I2

Low expression (308):
CTDSP1, LYPLA2, TNS2, TMED5, GON4L, TPP1, WIPF2, MKNK2, SLC35A2, ADI1, ELOVL1, EPHB4, RER1, TRAPPC3, GNG5, MED8, PIEZO1, AMDHD2, ZBTB48, HECTD3, TSC22D2, VRK3, SCP2, CTSA, FUT7,
EFCAB14, BAIAP3, PPP2R5A, COPA, TRANK1, KIAA0319L, PAFAH1B2, IFITM3, STAT6, MECR, ATP5IF1, FAM120A, UBR4, TMEM127, CASP8, MAPKAPK2, PDGFD, MYO1F, TNIP2, IKBKE, HYI, SHBG, SRPRA, WRAP73, CIB1,
B4GALT1, ARAF, CES1, ECHDC2, PKN2, STAT1, ASXL2, ITPR3, IQGAP1, CAP1, DPEP1, AKR7A2, TAPBP, EFHD2, ATP13A2, FAM53B, CXCL3, POLRMT, TAS2R16, GPBP1L1, RAB32, SZT2, MOS, GALNS, CAPG,
LAMC3, TXLNA, ELF5, SDF4, NCDN, SNAP23, CALML3, LUZP1, GPN2, DLX2, HDAC1, EDN3, ANXA11, IQCC, TRAM2, MGAT1, ZNF324B, UBE2Q1, NECAP2, NSMCE2, CHMP4A, IRF9, DUSP2, MR1, PSMB2,
PTP4A2, USP18, KANK1, LRPAP1, CXCL6, SURF1, KL, GTPBP6, PEX10, ELAVL1, OR7E37P, MOGS, RNF40, EMC1, MKNK1, TRMT2A, MT1H, DNPEP, ZNF574, RBCK1, HMGCL, GSDMD, GRAMD2B, CASP7, LRCH3,
RREB1, VAMP3, RRBP1, SCG5, TYK2, SERINC3, ZNF106, BTN2A3P, RS1, SPON2, PPEF2, PPT1, MT1X, NFS1, IFI35, OSBPL2, NCSTN, MCOLN3, RNF216, RNF19B, DDOST, AKR1A1, RUNX1, CCL8, TAP1,
HLA-E, PEX14, OPRK1, PPCS, RPN2, GLMN, NR4A3, DNAJC8, NPC1, GRN, NPL, KMO, POU4F3, TLE2, ITSN2, APOL6, CLCN7, CD58, PIGV, DHX16, PPP1CA, ACADVL, RHBDF2, PGAP6, APOC1,
MLH3, MAP3K11, VAC14, SHB, SYNGR2, ITGB7, MICB, IL16, SMG7, SULT1A1, TMEM50A, ARHGEF18, UBQLN3, NECAB3, RFX2, IRF3, SSR1, RRAGC, ZFP36, ENPP3, NPEPL1, TAF6, PLEC, E2F6, CFLAR,
TEP1, DUSP22, MUTYH, IFITM2, CPT2, PRRG4, CPNE6, ACAD10, FLII, ARHGAP1, LAMP3, NOMO2, PGPEP1, TRADD, CLN3, MTF1, TRAPPC12, GPC4, ENTPD6, MINK1, TM9SF1, GALNT3, S100A4, ITPKB, ACTN4,
PNPLA4, SFMBT1, HMHB1, POU4F1, TOB2, HLA-DOB, RANBP10, CRLF2, ALDH9A1, ANKRD13C-DT, TMUB2, LXN, APOF, LEPROT, MVD, KCNAB2, GPR37, LDLRAP1, MBD2, SYPL1, PUS1, SEMG2, CMPK1, FAM3A, GSPT1,
MLX, STEAP1, AP1B1, COTL1, ERAP2, CLEC3B, UGT2A1, YRDC, PLEKHB1, DNAJC16, COL10A1, HSDL2, LAMP1, SCGB1D2, OSR2, ZXDC, EDEM2, CD164, DFFA, TM2D1, KLHL21, OTUD7B, F8A1, LEP, POLR2L,
CLIP4, PMM2, DEPDC5, LY6G6C, NR4A1, PAGE1, KPNA6, GLRX2, NRDC, COLGALT1, SLC2A1, ZMPSTE24, DPY19L1, KRT3, ITPR2, CTDSP2, TRAM1, OR1D2, YKT6, PPFIA1, POR, PHF10, APCS, CTSD, PDIA5,
DNAJB12, PEX6, LASP1, ANXA7, NPC2, SH3BGRL3, DNAAF5, PPARD

Gene set: KP-N-RT-BM-1
